# organ induction

Organism: Mus musculus
Source: miEAA, miRPathDB GO Biological process mature

microRNAs (2):
mmu-miR-664-3p, mmu-miR-503-5p
